EGR1 (early growth response 1) (part 2 of 6)
Homo sapiens, GTRD 20.06

Method: at least one ChIP-seq meta-cluster of the factor in the promoter, -1000 to +100 bp from the transcription start site

Bound genes, continued:
BCL6B, TMEM147, RGS9, TRG-AS1, NUDT21, SEC24D, MIR124-2HG, MRPL47, NEDD1, JARID2, LAPTM4A, EP400, RNF217, RNF141, EMC6, LINC01770, AC093904.1, MAP2K1, ENSG00000260342, FAM86B2, MRNIP, ENSG00000233703, LOC124904917, INTS6P1, FRAS1,
ENSG00000145391, ENSG00000274836, ERLIN1, TMEM88, ENSG00000272078, ZNRF2, ENSG00000282870, RANGRF, TST, LINC02281, AC114271.1, ZSCAN16-AS1, ENSG00000214559, RAP1B, ING3, KCTD14, DHODH, MRPL36, DUSP8, TSR2, RNU6-819P, KAT6A, SCN9A, LCORL, U2AF1,
MED23, ENSG00000275613, PRMT9, CIAO2B, COPS3, AC096996.2, P2RX5-TAX1BP3, ENSG00000231113, E2F7, KCTD12, ARG2, LINC00681, PSTPIP2, FAM114A1, EOMES, PARN, NRARP, ELOF1, DNMBP, HEY2-AS1, ABCB8, EIF4H, AC004477.3, CTSL, AC002368.1,
CASP7, TFAP2C, GPD1L, TJP1, FEZF1-AS1, AC073957.1, MDFIC, NCOA1, ZFPM2, HDGFL3, ENSG00000236677, LOXL3, TCP11L2, LRRC25, CRTC3-AS1, ZFP1, BICDL2, THUMPD1, XDH, NFIA, PLP2, RPS10, IDUA, INSIG2, ANXA2,
LPCAT2, SCARNA13, CLP1, FOSB, HOOK2, MXD1, TMEM131L, NINJ2-AS1, SRXN1, KLK1, SETD2, ZNF234, EIF2AK1, MT-TN, ZNF566-AS1, WNT4, TREX1, SLC18A2, SMCHD1, ENSG00000250634, ENSG00000282682, ABRACL, AC099541.1, PRAME, LIF-AS2,
FSD1, FO704657.1, NONO, VSTM2L, USP46-DT, ADSL, LINC02506, DSN1, SORBS1, VSTM2A, ADHFE1, MDM2, CMAS, POLB, BRCC3, UBE2H, IFIT5, MAGED2, AC067751.1, MPND, ENSG00000220139, AC211433.2, PGK1, SLC37A2, THBS3,
NUDT8, PIK3IP1, HK3, AK7, GVQW3, SASS6, CNTNAP2, ENSG00000267532, LINC00494, RPL21P122, ZNF587, PNPLA4, CLK3, CCDC83, AL356652.1, CPPED1, ZNF26, SLC50A1, ADAM23, ITGB3, TUBGCP2, CADM1, PXDC1, FGA, ENSG00000246263,
SLC16A7, OTULIN-DT, FOXM1, ENSG00000280852, ZNF649-AS1, CKAP5, CNIH1, LOC124904535, PSIP1, ENSG00000232022, ZHX1, KALRN, ACADVL, NUCB2, TBX2, NEUROG1, ENSG00000256594, LINC00334, ENSG00000271040, KCNA3, ENSG00000257336, ACTR2, SLC25A32, PLBD1, GABPA,
USP48, GPR75-ASB3, GATD1-DT, TSLIG1, AC012485.1, AC254629.1, GSTO2, IGLV1-44, ENSG00000197182, APEX2, SRP9, PSMA3, ENSG00000266929, MCM6, NMNAT1, TMEM126B, NTRK3, ADGRA3, AC022146.2, RNF225, ADAMTS2, VASP, EXOC8, FBXW11, FZD4,
PPP5C, MRPL30, PRKG2, PDIK1L, MLYCD, PIGV, ANO9, CTPS1, RHOXF1P2, TARBP2, ENSG00000272969, TEX261, LYSMD3, PPP1R16A, ARHGEF2-AS1, ENSG00000275294, KIF27, ENSG00000223791, MIR6859-4, CHMP2A, IGDCC3, AC023509.3, SUSD4, HEXD, DHCR7,
CNDP2, PIK3R5-DT, ENSG00000248215, TBR1, ENSG00000270673, AC127029.2, KDM1A, CUL3, THEM6, MINDY3, RNF13, AC010907.2, ATP7A, ENSG00000224321, ENSG00000249741, ENSG00000257951, SLC2A3, ADCY1, HSH2D, FBXO5, BCL2L2-PABPN1, POLR2J4, PROSER3, AC009086.2, AC079610.1,
AL139124.1, ENSG00000234091, KMT2E, FHAD1, CCDC134, SLC39A10, NTMT1, FUZ, SCAND3-AS1, BFAR, TMPO, EPHB3, PLPP1, SEMA4D, PRDM16, ARPC4-TTLL3, ENSG00000260186, USP9X, LRRC37A5P, HSD17B14, H4C6, C6orf120, GRIN1, SSRP1, ENSG00000186184,
CTSC, SLBP, NEO1, AP001062.2, PIGBOS1, NELFA, CEP83-DT, CNTNAP5, AL023806.1, VKORC1, ST8SIA6, INSM1, ADGRB3, DYNC1LI2, NAA16, PLCH1, RBM11, EML4, PIMREG, LHX1, TFCP2, LINC01376, CBX8, ANKRD30BL, XKR9,
AC073896.4, ELOVL1, XPO5, RHBDF2, SLC16A1, KDM6B, AC105219.2, POP7, CEMIP2, LACTB, ENSG00000269590, ADGRG1, S1PR4, THUMPD3-AS1, AC011466.3, RELCH, HAUS1, AC245052.1, TMCC3, ENPP5, LINC02610, SLC41A1, LINC00706, CCDC136, BAZ2B,
AC008608.2, RHOBTB2, ELF2, ENSG00000230834, EBI3, LINC03065, GDF9, H3C4, SLC43A2, PRPF19, CD300E, ENSG00000224988, PAEP, CHST10, G3BP1, UPF3B, FAM193A, PTPRH, ENSG00000264031, GUCY2D, ZNF507, RTN3, LRRC4C, RNU11, ENSG00000282024,
LOC100131496, VSIG10, INPP5J, FKBP4, KLHL26, TMEM266, MAN1A1, KCNJ5-AS1, PELATON, MRPS31, ARHGAP27, LRRC8C, ENSG00000231188, AC104695.4, TMEM234, AC091588.1, MMP17, AC005342.2, ENSG00000279988, HM13-AS1, GOLIM4, LIMK2, RRP8, FOXP2, MIR6508,
AFF3, DDX17, ENSG00000234261, LRRIQ3, LOC105372480, TOLLIP-DT, ENSG00000232098, H2BC17, FABP3, WDR62, ZIC4, NDUFB6, ENSG00000273084, NFKBID, DNAJB9, MTX2, LINC01359, TRIM38, MAST4, ITGAX, FADS6, LOC101928053, SHLD2, ENSG00000244560, ZNF337-AS1,
HAUS7, RRAS2, ENSG00000245059, MORC2, SMIM29, C1orf35, CLIC2, CDK2AP1, NRL, ERGIC3, AP3B2, TTC4, DCAF4, RCHY1, AL136309.4, KLHL20, STX18-AS1, ASS1, SACM1L, ANKS1A, AL138995.1, RSL1D1, MIR5698, ARIH1, AOX1,
ZAP70, MIR4453HG, NFRKB, ADAM12, MYO5C, LIX1L, NOXO1, RIN3, FDFT1, AC017100.1, FLYWCH2, ENSG00000273129, AP003119.1, FOXQ1, CEBPG, CD59, CA13, VPS53, NUMA1, TRGV5, RPSAP31, FAM120C, SNORD84, RNF32-DT, PTBP3,
MSRA, TUSC3, PPM1M, TOM1, C6orf136, LYSMD2, RFFL, TGILR, TLE2, ARHGAP22, ZNF385A, AL355472.2, SQSTM1, ENSG00000235079, ALKBH6, MTCO3P47, UGCG, MIR3923, STX18, TRUB2, MATR3, FLNB-AS1, SLC25A22, SLC38A8, CYP4A22,
CROCCP2, DNAJC25-GNG10, WEE2-AS1, CFDP1, GPR199P, LINC02126, AL512625.2, TRIM23, AVPR1B-DT, ARHGAP42, STAC2, DERL3, CDKN1C, U2AF1L4, MIR34AHG, GRIK1-AS3, LRRC15, AC044839.2, LOC124901355, PRPF38A, SIPA1L1, MT-TM, JMJD6, EDIL3, GUCY1B1,
MT-TT, GOLGA2, CCDC88A, TMCO6, AC136475.7, SSB, RPH3AL, OIP5-AS1, COL4A4, GTF2H3, PCIF1, ENSG00000279320, NDST3, GKAP1, GABARAPL2, ARMC6, GALE, FRS2, PCCB, L3MBTL1, ZNF620, ENSG00000251001, FOXK1, AL672277.1, VPS28,
AFF1, INTS15, AL645941.1, CASC11, KF456478.1, MYLIP, MIR4471, UPP2, RNU6-204P, ZMIZ2, CLEC4A, SECTM1, ENSG00000175170, PEX26, ENSG00000277496, PIGT, ZCWPW1, SRSF7, SHF, XRCC3, CRTC1, ENSG00000228750, MIF4GD-DT, SAP30L-AS1, AC027682.6,
LINC01605, HPGD, HGSNAT, ADAMTS13, ENSG00000245552, TRAF5, DPYD, MYL4, RNF10, ENSG00000229989, ENSG00000197912, PHF11, MPZL3, LOC101929494, ADSS1, ZC3HC1, CCER2, ENSG00000215790, TGFBRAP1, YOD1, ISG20L2, UPF2, MIR6819, ENSG00000270802, LHX1-DT,
BANK1, UBE3B, CUEDC1, COA1, UNC79, ZMYND12, SNCG, RGMB, FLNA, RFC3, DVL2, GC, ADGB-DT, WSB2, AFG1L, H3-3A, BTN2A3P, ENSG00000227671, SPAG7, ENSG00000272617, CRP, ITPRID2, CLDN6, NHEJ1, KDELR3,
TRMT61B, PRR14L, C17orf100, RNF144A, PPIF, CEP162, ZNF394, CTIF, CALD1, LOC101929269, UBTD2, ATP5MC2, GS1-24F4.2, BOP1, HPS3, RASGRP2, SCRIB, ENSG00000259990, ZNF383, AC080188.1, MCF2L2, AC002310.4, AL355994.3, UPF1, SUGT1P3,
CCDC90B, AC103724.3, FBN1, CDYL, ORAI1, LARP1B, MTERF3, AC020978.4, CPM, ZNF767P, Y_RNA, GDPGP1, GSPT1, GTF2IRD2, BCAP31, CEACAM1, AC074327.1, SRGN, RYR3, AL450468.1, ACTR1B, KPNA2, DGKZ, ENSG00000277524, LINC01606,
ENSG00000244573, ZGPAT, ENSG00000229947, COQ2, ENSG00000261439, HEATR6, DRC12, MIR1284, CLTC, VIRMA-DT, ITIH5, FAM168B, PPP1R12B, ENSG00000254013, ACVR1B, MAST3, SCMH1-DT, SYNE4, MAP2K7, NFE2L3, ZFTRAF1, CPSF4L, MSRB2, ECHDC1, GRWD1,
ENSG00000225138, PXK, RPA3, UBOX5, DENND2D, LMTK3, SSU72-AS1, ENSG00000277444, MIR1915HG, PDK4, ALKBH4, DOCK7-DT, C5orf24, ENSG00000275630, RAD18, STK25, AGTPBP1, STRIP1, C12orf57, RNF227, TIPIN, EVA1B, PTPN18, CETN1, RBM8A,
DEPDC7, NBR2, ZNF766, AFG2B, HSPA1A, ENSG00000251015, AP003550.1, METTL14-DT, IPPK, LILRA5, AL356218.1, THRAP3, POLD3, NDUFAF5, NPRL3, KANSL1-AS1, GPSM2, RNU6-1055P, CCDC6, POLR2D, HNRNPH3, ARL16, NLRP1, PPEF1, ZFAND6,
MIR548AW, SINHCAF, EIF4ENIF1, RNU6ATAC, SLC38A9, WDR91, ZNF335, DYNLT3, AC100774.1, ARMCX3, ENSG00000258018, AL731577.2, JMJD7, RABEP2, ENSG00000267173, SLC35F5, CEP72, SLC38A12, ZSCAN22, SPRYD7, SNORD15A, MIR4482, PPFIA4, DAPK1, RACGAP1,
THYN1, MIR3155A, DHX57, ZC3H7A, INTS4, ACKR3, USP13, MLXIPL, UBE2R2, SGPP2, SH2D7, CARD8, CPT2, SCOC, NCF4-AS1, KCNA6, HDAC4-AS1, AL139130.1, CAPN1-AS1, LINC02218, UFC1, LRRC8B, CCDC169-SOHLH2, ENSG00000259053, CSTB,
SPINT1, IGSF22, S100PBP, TENM3, ENSG00000242073, ENSG00000214265, ZNF3, TFEC, DDR1, CANX, ANKRD20A8P, KIAA1143, CHMP7, RRP7A, LTA4H, SVOP, TADA2B, ENSG00000268364, PCGF2, POU2F3, ENSG00000273432, AC114956.3, GPRC5C, TGOLN2, TRIM2,
TCN2, ENSG00000235084, TMEM231, GOLGA8B, ALDH1B1, AAK1, CLIP4, SLC27A3, LOC105372187, PPP2CA, SIK3, PROSER1, SNORA50C, ENSG00000215154, PPFIA1, RIGI, NUP85, FAM174A-DT, SRM, UTP11, TRIB3, CCK, ZNF155, ENSG00000215117, MIR4664,
TRIM15, ARHGAP33, STXBP6, CPEB1, APOC1P1, TACR1, THBS1, RAD9A, TCEAL3, UBE3A, PCGF6, EPIC1, ARF5, SUPT5H, PLVAP, HDAC6, AC023389.1, AKAP5, TGFBR3L, ENSG00000176124, RAB5B, MSANTD4, SLC5A5, ARHGAP1, TENT4A,
PLOD1, ZNF12, CREB5, SHLD2P1, AKAP12, THBS4, KISS1, EMX1, MIR1250, SPATS2, TMEM256, LINC02777, ENSG00000253257, MSC, NBAS, KCNK15, NIPSNAP1, MYL9, FUT5, RIBC2, AIM2, ENSG00000234685, YTHDC1, TMED7, RAB31,
MRPL2, ZRANB3, EPG5, PDLIM4, ENSG00000279243, NCOA4, MCM9, NOC2LP1, PDHX, PSMD3, FKBPL, PARD6A, PYGO1, CTXND2, PRKCZ, GPR153, FHIP1B, RNF24, MAP3K2-DT, WNT10A, ENSG00000257497, ENSG00000280530, GAMT, BCL2L12, ABCB6,
ENSG00000227036, SCARNA17, SNX25P1, CCDC39-AS1, COQ6, PRDM15, XPO6, BIN2, IGFALS, DDN, ENSG00000232352, GOT2P3, AL353708.3, ZNF778, SYNC, GPX2, RAB17, CCDC85C, VDAC3, CYP4F12, DNAJB6, STIP1, PAPOLA, SIGLEC14, CHKB-CPT1B,
PPARG, PLEKHB1, TBK1, RUSC2, CSF2RBP1, FBH1, TFR2, AKAP13, TNFAIP8, KAT6B, ENSG00000267852, CRYBG1, H1-10, ZNF682, LOC107985020, TUB, PPP1R3C, ZNF430, GEN1, HIVEP3, RNF208, RNA5SP21, CDC37, MIR4521, WNK4,
ENSG00000228275, SEPTIN7P9, MIR8066, RPS28, CHPT1, GRM4, SEC11A, HBEGF, PDE4C, MRPL37, ZFHX3, AC022154.1, AC010333.3, UTP4, ZNF423, CIRBP, SMPD4BP, CNTROB, AEBP1, HEXIM2, CLTB, ENSG00000261349, DMRT3, ZNF319, PRCC,
ARL2, ENSG00000242797, AREG, MIR4536-1, PELI1, TRADD, CCN1, AARS2, AKAP8L, AC010205.1, ENSG00000188223, GPN3, MEPCE, ENSG00000250339, TOMM5, IL15, LRRC51, BRAF, CSRP1-AS1, AC005537.1, DBN1, AC074212.1, AC015660.2, RBM10, ENSG00000236617,
AC007881.3, ENSG00000247844, AC004803.1, DLG4, ABRAXAS2, ENSG00000276426, TM9SF1, ATP2B4, UBQLN2, SERPINE2, AGK, MCEE, ENSG00000204060, AKAP11, CSRP1, POM121C, FMN2, C2CD3, PCNX3, RN7SL111P, CKLF-CMTM1, PRELID2, LLGL2, PNMA8A, IL12RB1,
PYCARD-AS1, MAP2K4, TSPAN31, HMGB2, HMGB1P7, CISTR, TBC1D1, GPR157, EPB41L3, TEC, CALM3, CHMP4A, CNOT4, TAGAP-AS1, GSKIP, SLC2A9-AS1, AC134349.1, MLST8, ENSG00000248503, TRIM52, NR4A1, PML, CECR2, LINC03052, LINC01844,
PDE4DIP, SACS, ZNF773, MT-ND1, P2RX6, MRPL21, TUBB2B, SLC67A1, AC005779.2, SYT5, ZNF33A, ENSG00000151327, GCLM, NSA2, DPF2, AL162595.2, KBTBD2, LINC03140, CKLF, AC006116.9, MIAT, PEDS1-UBE2V1, FRAT2, BCL11A, LINC01134,
ENSG00000278954, ZNF805, AC126763.1, PTPN14, DNASE1, ISLR2, MEIG1, SOD2, LHFPL6, MYH14, SPTY2D1, COL1A2, ACBD5, HCG9, ACSF2, SAP25, GPR162, ANKHD1-EIF4EBP3, PHB1, AP2M1, RPL37, RFX2-AS1, BCAT2, ACAT1, RNU6ATAC30P,
GLMP, ENSG00000250654, AC128709.1, CATSPERG, RDM1, BICD1, IQANK1, FAM135A-AS1, SLC22A10, TTC16, ENSG00000251298, ARRDC4, SLC25A6, ZNF106, TJP2, FABP5P5, FIBCD1, ZZEF1, OXNAD1, ATAD2, MAGI3, RAP2C-AS1, SPTLC1, H1-9P, SDC1,
PRORP, GOLGA7, ENSG00000231566, GRK6, LRRC7, C11orf42, ENSG00000283155, CHST8, SEMA6C, NRSN2, BBS4, DRG1, CCDC125, PRPH, PPM1D, TGS1, TTC31, NUP205, RNU4ATAC, NKAIN4, LOC101927993, TECTB, GOLGA7B-DT, LINC02482, H2BC18,
ARHGAP31, AP001432.1, RPS13, FAM204A, AC112907.3, P2RX7, LDLRAD3, DTWD1, OCRL, XRCC6, ZNF572, RBFOX2, ENSG00000226419, ENSG00000233937, OGFOD2, MIR1302-3, AMER1, ENSG00000267737, M1AP, BCAN-AS2, AC004817.3, MINDY2-DT, TIGD1, EIF4EBP3, PDPK1,
DHX8, TMEM18-DT, VEZT, FAM86B3P, EVL, TSR1, CABP1-DT, TRMT61A, B9D1, AC130343.2, CNOT11, CERS4, DICER1-AS1, SLC2A9, AC064874.1, JPX, RBM7, RSBN1L, ENSG00000267751, PHTF1, ENSG00000259349, AC012313.7, VGF, BLNK, NACC2,
C19orf12, PSMD4, WDR97, VTRNA1-2, APLF, INO80D, ENSG00000257767, PPFIBP1, ARHGEF1, ARFIP1, TBKBP1, PON2, NECAB2, OVOL2, CTPS2, SNRK, RPS7P1, ENSG00000237978, TESK2, GHRL, VWA7, HMGN1P32, ENSG00000280138, AC245060.2, MAP3K14,
CNOT6L, AC018358.1, ZNF559, RDH5, KRABD5, PCLO, GUF1, ELP3, RPL21, CSGALNACT2-DT, RNF157-AS1, ENSG00000259347, HGH1, IMP3, IRF2, AC005280.1, PLSCR3, ENSG00000166272, TCEA1, DAB2IP, LOC105371430, AC092720.1, GIT1, MRPS24, CDCA3,
KLHDC8A, RNF6, TJP3, MIR302D, ECD, LPAR2, FLCN, AC000403.1, DCAF11, WASHC2FP, CLU, LGALS4, AMPH, GCH1, TTC39B, AC013726.1, TCF4, MIR3189, ENSG00000253320, RPS2P32, CLCNKB, GPS2, ENSG00000272104, ARSJ, OR10AA1P,
SNURF, CD7, MKNK1, PRKCG, ENSG00000256950, POLR2J3-UPK3BL2, AL450344.3, SFT2D1, HCCS-DT, RNVU1-21, ENSG00000253552, PRKCI, ENSG00000276470, S100Z, WDR25, SNAP91, CCDC174, ADNP, MIRLET7IHG, SYNGR4, ZNF606-AS1, ENSG00000253981, Vault-3, PPARGC1A, LINC00240,
AC073389.1, YPEL2, XYLT2, AP000721.2, COMMD2, LINC02851, DLGAP5, TPRN, HYI, ZFP2, TMSB15B, ZNF717, FAM162B, AMIGO1, RNF34, AC103591.3, SLCO3A1, OVOL1-AS1, TRAM2, TAF9, AC022509.4, ENSG00000259280, GSTM4, SMG9, AC019211.1,
LRRC37A16P, ENSG00000271616, RBM33-DT, PDCD2, ATL1, ENSG00000176700, WDR93, YIPF5, MSRB1, AJUBA, ENSG00000232912, ZNF770, RGS5, ENSG00000266989, ITGB2-AS1, AC015912.3, CTBS, LMNA, MIR3202-2, ZNF584, ZNF134, ZNF774, ACP3, LZTR1, SLC7A11,
CD53, MCRS1, TBL2, SLC16A2, MXD3, ILDR2, ZSCAN12, NDUFA2, MCM2, AC079447.1, MBOAT7, B4GALNT4, NDUFB10, ENSG00000258197, ZNF56P, ENSG00000274922, ZWILCH, FZR1, NUP98, ZSCAN29, RBMS1, ENSG00000267287, ENSG00000276116, SEC61A2, PGAP6,
SNORD50B, PKM, PSMA1, RICTOR, NUP54, TAX1BP1, PARP1, WDR77, LOC124904154, SNAP25, RPS15A, CHTF18, HSD17B2, C1QTNF6, SERPING1, ZPLD2P, LINC00968, FYN, AMOTL2, RBM4B, IL12A-AS1, SYNJ2, TCEANC, WDR48, CCDC22,
MZB1, PGR, DERA, MAN2C1, ENSG00000280129, SEPTIN7, CYS1, LGALS2, ENSG00000272869, HARBI1, H3C10, RABGAP1L-DT, MS4A7, ZNF699, PREP, CCDC183, ZCCHC7, KHDC4, AC135048.2, ERICH6-AS1, LRP8, ENDOG, HORMAD1, GMPR2, RNASEK,
PPM1K-DT, CD69, PSMC3, ITM2C, OGG1, ZNF761, BCL7B, ENSG00000263312, MIS12, SOHLH1, TSC22D4, NLRC3, ATP11A, ENSG00000278330, SF3B6, LOXL1-AS1, AC004637.1, UPRT, LOC100507053, SMC6, CCDC74BP1, ARHGEF3, MIR548H2, RAI14, IGF2R,
BBS10, NUTM2A-AS1, NFKBIL1, ANKMY2, DDX42, ENSG00000280132, AC011474.2, RNASEH1, ENSG00000186047, DTWD2, MPC2, C11orf91, IRF6, MIGA1, TMEM191C, GNAT2, MRPL12, UNC93B8, RASGRF1, GPD1, GCHFR, CAMK2N1, ENSG00000252211, GSAP, C1QA,
USP30, AC112236.2, ENSG00000279520, ENSG00000228146, GIN1, ANAPC5, UBL5, ADCY6, HERC2, ATP6V0A2, LINC01635, PARD6G-AS1, SZT2, HBP1, KRT10-AS1, CWC27, ENSG00000231909, APBB2, SOCS3-DT, VPS37C, ENSG00000230084, CDC42EP1, FASTKD3, ENSG00000283321, ENSG00000280003,
MIR7850, LINC02683, RBM23, RAB39A, VTN, ENSG00000271538, VEGFB, TXNDC15, HAPSTR1, CEP57L1, DLAT, PATJ, AC025754.1, UBFD1, ENSG00000271853, SHOC1, THRB, LIMD2, SMIM10L2B, MIR3190, DNMT3L, LTBP2, ZFR, IGHMBP2, MIDEAS,
COPS7B, ENSG00000258679, LINC01823, PCBP2, MED28-DT, ENSG00000266256, LTBP3, ATL2, BMAL2, SLC6A12, HP, HMX2, S100A6, AC015908.4, TAF2, CD47, AFAP1, RBM12B-DT, RABL6, TSHZ2, CFAP61, SERPINC1, LOC101929457, PKD1, ALPK1,
YIF1B, AGO1, INAFM1, TM4SF19, RBL2, ZNF74, ARPC3, RNU6-745P, DYRK2, ENSG00000215367, C9orf40, HYCC2, TMEM167A, ZNF730, GAR1-DT, INTS1, ZW10, ENSG00000227766, EPN2, SIPA1L3, SLC51B, MIR661, NKX6-1, PHOX2B-AS1, AC090527.3,
ENSG00000229647, HDGF, PRKACA, KIF15, NDUFS6, ZNF540, ENSG00000282501, C22orf39, PLEK, RAP2C, SAMD14, KLF13, METTL27, ENSG00000244300, KRT15, STAG3L5P, ZC3H12A, SSH3, ATOX1, ENSG00000279166, ANXA5, RPS21, ELF4, BAHD1, HIPK1-AS1,
SLC7A11-AS1, CACNA2D4, STX12, ADAMTS7, ZNF786, PTPRN2, UFD1, ODAD1, PTPRK, CFAP251, TXNDC9, ENSG00000264187, LYNX1, KCNT2, GORASP2, MANBA, ATXN7L1, RNU6-430P, TAF4B, HEATR1, IL11, ABCB11, TXLNG, RNASEK-C17orf49, GOLM2,
PDCD5, DLX2-DT, TFAM, IRF8, RAB5C, STK35, ENSG00000270708, WDR7, PLGRKT, ENSG00000269646, FJX1, ENSG00000214189, ENSG00000261606, CHMP3, AC011479.3, CDC42P1, TMEM232, GOT1, GJB3, H6PD, ENSG00000279369, OR10J2P, MIR27A, ENSG00000228791, AP1G1,
GPT2, ADGRG5, ZNF408, DDX46, TPD52L1, TAGLN, PHKG2, POLR3C, IGFLR1, MTMR9, SEMA6B, SLC20A2, LOC124900217, AFG2A, UGT2B4, CAMSAP1, KCNJ6, PITX2, UBE2A, ENSG00000148362, RNVU1-14, FAM234A, ARRDC1, MIR153-1, ATP6V0B,
CBX3, GOLPH3, ALB, ENSG00000255045, FAM193B, DDX19B, MBIP, CYTIP, DZANK1, AC063976.1, PUM3, MRPL46, PSME4, NECTIN2, TP53TG5, HEIH, LOC101927609, CBR3, KRT8P46, NUDT6, LINC01993, HPCAL1, SLC2A14, GAS2L1, SAMD10,
GATM, AP000355.1, RNFT1-DT, RGS9BP, ENSG00000234383, ENSG00000250129, KYAT3, RPP40, AC026471.1, XPOT, LINC00881, HMGA1, LOC105370024, BAG3, PXYLP1, IFI27L2, C2orf92, UNKL, SNCA, ENSG00000248925, RPL36, DPP8, ZNF284, ZNF471, SRGAP2,
SCAT8, LDHA, GLI2, ENSG00000004866, TLE1, COMMD10, LSS, DCP1A, SFXN1, MINDY1, PPP6R2, CLN8, ENSG00000260742, ENSG00000224616, MFSD11, GTF3C4, TMEM187, MTF1, MTFR1L, GJD2-DT, ENSG00000229671, CETN3, LRRC45, RMDN3, ENSG00000122043,
PARP12, GLE1, PROKR1, MIB2, ENSG00000280734, ANKRD39, PCGF1, ENSG00000273596, LUC7L, SCN4B, TSC22D1, KDR, SAR1B, C17orf67, TIGD4, DLX6, CD276, LOC124906712, RFXAP, EFNA5, MARK4, SH3BGR, NFS1, CAMP, ENSG00000182257,
TMEM161B, EPHA4, SRGAP3, ABCA10, ENSG00000237206, TXNIP, ENSG00000272282, NACC1, RGS10, TSEN15, RNVU1-31, TMEM272, SMAGP, TCF7L1, SMIM7, BTBD3, MIR7155, MAP2K2, SLC22A5, HSD11B1, MITD1, HIVEP2, ACSS1, VASN, EXOC4,
GNL1, FIZ1, HK1, MAPK4, TMEM182, LIN28A, ENSG00000279069, BBX, SYCN, H2AC7, AC113189.1, MTMR1, SGTA, PDCD10, UBE2Q2P11, PSME3, LATS1, UBAC1, TTC17, LAMTOR3, APC2, SCN5A, ZFYVE28, SRD5A1, TMEM8B,
TMEM38A, CSNK1G3, STAU1, PRMT6, ENSG00000281348, SLC35G6, MRGPRX1, ENSG00000257379, ENSG00000178882, SCO2, PTGES2-DT, LAMB1, ZNF646, ST8SIA4, ENSG00000268849, ENSG00000204429, KLKB1, DOCK3, SLC2A10, ENSG00000270177, ENSG00000267475, INSYN2A, CHEK2, ZNF24, CHD1,
RPL7P16, ENSG00000223117, RGPD8, ENSG00000276185, CABIN1, PMPCB, UBXN2B, SLC2A1-DT, ENSG00000279692, ZNF765, GRM8, ENSG00000267385, TUT1, SNX12, TRIP12, ZBTB39, FASLG, ENSG00000260475, LOC102724877, ARL8B, LOC124905092, GTSF1, SUN2, CAV2, MASCRNA,
LRRC28, TRAFD1, GLUD1P3, ZNF436-AS1, COMMD9, LZIC, SMARCA2, RB1-DT, NUDT16-DT, ZNF160, AL137009.1, NEK1, TSC2, WFDC21P, SLC1A3, SCNN1D, ZNF14, MIR145, LRFN2, EPRS1, SUPT16H, PRRG3, PACS2, ZBED6, CUTA,
ENSG00000253819, PDP1, NUP214, C19orf44, TSC1, CHST12, PDE7A, AL137224.1, DGUOK, ENSG00000188002, VMA21, TDP1, TBC1D2, ENSG00000279174, BHLHE22-AS1, CHKB-DT, SSR4P1, ECSIT, TRNT1, SS18, RASSF8-AS1, CIAO2A, CMIP, ATP5ME, SPON2,
CYB5A, SEC14L2, MRPL58, GATA4, ABT1, ENSG00000213866, TEKT2, ENSG00000255073, SPC25, TXLNA, KIAA1671, LOC107985532, CNGA4, ZNF285, CORO7, SBK1, TRIM6-TRIM34, NECTIN1-AS1, SLC35E2B, CLCNKA, ENSG00000232057, PPOX, ADPRM, MIR199A1, GPR108,
VCF2, ENSG00000269388, DHX36, HDDC3, TRCR1, ITCH, ERAP1, ENSG00000275372, ZHX3, AL035404.2, RNF122, CREBL2, SLC5A6, ZSWIM4, LINC02138, CLDND1, EARS2, SLC25A17, UBXN1, STOML1, ACSL3, TGIF2, NUP88, AC005288.1, ENSG00000270149,
MRPS18B, IFT70B, ENSG00000262708, ENSG00000259374, HAMP, REXO4, GPC1, LOC105370047, LARS2, FAM239A, GATAD2A, KIAA1549, LASP1, CPB2-AS1, BCCIP, ENSG00000270069, MT-TE, PBXIP1, CALCOCO1, LOC100420247, UBE2C, CPLX3, STAT4-AS1, ENSG00000233259, FITM2,
AC010271.2, REXO5, NAGK, ENSG00000255254, ZNF397, LOC102724159, SNCA-AS1, GTPBP8, RBAK-RBAKDN, ELMOD2, RASA4B, CCZ1B, AP004609.3, ENSG00000238266, DLL3, ENSG00000279423, ENTPD3, BRD9, NRXN1, BICRA, TSTD1, VPS29, GRK3-AS1, ST3GAL3, AGPAT2,
TMC8, ENSG00000261549, GATA6, AC004839.2, RBP4, ENSG00000283352, SLC9A7P1, SRSF9, ABCB4, YJU2, KRABD2, ENSG00000282527, MNMIP1, PDE6G, IER2, SLC25A40, ARPC2, AHI1, RPL7P30, FAM220A, PTPN7, ATF7IP2, EIF2D, HSPA6, CUL9,
RASSF9, AC093732.2, ERCC5, DBNL, PNPLA6, PDLIM1, EOLA2, CRISPLD2, AC008734.2, MIR1976, ENSG00000272752, COX19, KIF9, INF2, SPSB4, NHP2, LYPLA2, TH2LCRR, SGSH, TNFRSF1A, AC079336.4, EFTUD2, ELAPOR1, TRAPPC4, IK,
AEBP2, RWDD2A, ARB2A, SEPHS2, TMC4, CCM2L, BRWD1, ENSG00000258325, CPLX1, ABL1, DMWD, DIP2A, PXMP2, NAA15, ENSG00000260148, ENSG00000249421, ASB13, AC027277.2, SNX24, MICALL1, GCNT2P1, LINC01502, SCG5, DORIP1, RPL13AP27,
URGCP-MRPS24, PORCN, MYLK3, ENSG00000282988, NQO2-AS1, AGBL5, ARHGEF4, GBX2, VTA1, BNIP2, AC002553.1, MIR1225, ENSG00000255606, ENSG00000273734, ECHDC3, RASGRP1, CYTH3, SMAP1, ZNF468, PPP2CB, NUBP1, RSAD2, ITGB8, RN7SL521P, PSORS1C1,
RAB21, MAPK14, BEND6, ZNF71, FPGT, CUEDC2, ENSG00000258086, RPRM, ANKRD22, COLGALT1, EXO5, RRM2B, USP38-DT, ENSG00000240524, PTGER2, ENSG00000251569, MKLN1, AC004895.1, JPH3, APOBEC3H, ARSA, TIMMDC1, LOC124903567, SEPHS1, ZNF527,
C2CD2, MIR298, OXSM, LRCOL1, ATP4A, TPP1, GPRC5B, ALDH1A1, GCC2-AS1, ENSG00000269038, ENSG00000205361, ENSG00000277227, DAD1, MTARC1, ENSG00000260899, SYDE1, AL353708.1, CACNA1G, AC005920.4, ATP10D, FGF22, ZKSCAN7, AL365295.1, PLSCR1, ENSG00000280303,
LOC105374971, UBE2L3, UCKL1, IPO4, SPMIP8, SNORD101, SFXN5, CLDN1, ATP13A3, FNDC10, MECP2, KDM4C, LINC01169, DACT3-AS1, TM7SF3, KCTD6, GAL3ST4, MLH1, ENSG00000259753, ELSPBP1, VPS11, MRPL41, TERT, ENSG00000264772, NKX2-5,
MACO1, MIR4754, HES2, ENSG00000279140, SEC61G-DT, ENSG00000253477, LOC124907878, ENSG00000257808, SDHAF1, ENSG00000231931, CREB3L4, C4orf36, MIR33A, NCOA2, FLVCR1, LOC124903667, STK11IP, WAS, ENSG00000151067, PLAU, ADCY7, SULF2, ENSG00000255575, PLCD3, RNF135,
DNAJC10, FRZB, VENTX, ZNF816, FOXD3-AS1, ENSG00000271109, SLC35E1, CCDC71, STEAP1, TVP23B, NARS2, DYNLT1, RTN4RL2, TSPAN12, ZNF721, WIPI2, PFDN2, TLK1, PTPN2, ENSG00000273179, USP34-DT, ENSG00000271938, ENSG00000250613, INVS, AC106820.4,
GFER, AC093512.1, TEX30, ENSG00000244513, EMX2, RPL26, ENSG00000205534, ENSG00000232756, KRIT1, LINC02472, NPR2, THADA, SH2D4A, TENT5C, ARHGEF12, DNA2, GNG12-AS1, PPP4R4, PTOV1, BX072579.2, RNU12, SLC2A13, CDC25B, AP001178.1, LDB2,
FGFR3P6, DKC1, ENSG00000277460, PCNA, CT55, ENSG00000238048, FSTL5, NSMAF, SCN3B, RPL27, CCDC51, NEK6, TOMM40, LOC127814295, PHRF1, ENSG00000279023, EDF1, LOC100419928, MRTO4, TRA2B, ENSG00000259799, B4GALT3, RHPN1, H2AZ1, RABL3,
CARHSP1-DT, LINC02453, MAK, RPS7, C2CD2L, ENSG00000261067, MIR5587, NEURL2, ENSG00000275468, NEIL1, ASCL2, NKX2-2, ECH1, AC020659.2, ARC, SNHG3, HAUS5, P3H1, ZNF414, PLEK2, CHMP5, DNAJC17, ENSG00000283196, RAP1GDS1, DPAGT1,
PLEKHM3, ZNRF3-AS1, FAABTP, LINC02432, PSMB3, UTS2B, PRRT3, AAR2, CLBA1, RBM34, NBPF11, CDK2, ENSG00000228261, KLC4, CASK, FRG1JP, NBN, IL32, PRR14, ZNF462, EXOSC4, SLC38A4-AS1, TMEM237, TGFBR3, RIMBP3,
ZNF502, ENSG00000257545, CLTCL1, AC008735.2, GRSF1, CHCHD10, ENSG00000228144, POTEF, LAT, PRSS35, THRA, G2E3-AS1, ENSG00000183929, TMEM11-DT, NUDCD3, AXL, HSPBP1, DBIL5P, TTC32, AC021016.3, SBNO1-AS1, HMOX2, AC079174.1, BCL7C, TFG,
MAP4K3, HADHB, LIPT2, LINC03057, INTS10, SLC4A2, MYCBP2-AS1, GSPT2, ENSG00000169084, F2, TCF19, AC025031.4, KLHL25, NTAN1, AL133343.1, KTN1-AS1, INO80C, TNFAIP2, AQP6, TREX2, CRACR2B, ZDHHC6, TUBB2A, IGHD, LINC02223,
ERN1, CHAC2, ENSG00000259467, HOXB2, ENSG00000214161, ZDHHC18, AC027031.2, MUC3A, SMIM1, CPAMD8, MOCS3, RPS6KA1, MIR6821, AC105415.1, DISP2, TCEANC2, ICA1L, KPNA2P1, DSP, DYNC1H1, TECR, U2SURP, SEMA6D, ENSG00000213204, HPS4,
BMP8B, AOAH, OR6D1P, MIR146B, ENSG00000233665, COX10-DT, SPAG4, ELK4, NEU1, GCNT2, ANKRD37, DKFZP434A062, CLK1, RGS12, ATP5PD, VNN3P, CBX1, CDH12, HOPX, VAT1, AP001363.2, CFAP144, ENSG00000228293, AC133550.3, ENSG00000265342,
TERB2, COX5A, ABCA11P, ENSG00000228015, COL19A1, BANF1, LRRC3, CTNNA1-AS1, HOXB8, TRIM46, TBCEL, TINCR, SETBP1-DT, LINC00863, ENSG00000261459, APOM, TWSG1, FKBP2, PEX19, ZNF251, ENSG00000256717, ALDH18A1, RN7SKP130, CFAP20, MYO5B,
TMIE, ENSG00000260156, RNF8, KCNQ5, TMCO1, SDSL, RGL2, ENSG00000204031, AL080276.2, VGLL3, PBX4, VIM, DIO1, SLU7, RSL24D1, PEBP1, ABHD6, QTMAN, ADGB, ENSG00000279393, ENSG00000277828, COL14A1, MAP7-AS1, MXRA7, MSH5-SAPCD1,
MIR4787, CEP120, AC108863.2, HOXC6, F11-AS1, RELL1, ENSG00000272068, BLM, ENSG00000255145, ENC1, IQCK, ENSG00000267519, RPL30, PTPDC1, PDZD9, CCZ1, DELE1, CEP192, INKA2-AS1, RDH14, FAM174A, HOXA7, HNRNPA1, LINC00898, KRTAP10-2,
WDR55, IRF7, ENSG00000105988, CHP1, ZDHHC4, ZNF221, ADCY10, MTNR1A, LMCD1, PSMA5, MINDY2, PGBD4, ENSG00000279212, LRP12, SRRT, DOT1L, STAC3, PRSS16, DNAAF19, TMEM59L, FABP5P3, PRKAR2A-AS1, ENSG00000224307, TSLIG3C, KLK10,
MAP2, KLHL18, LYPD5, LOC101927657, ATF3, PNPO, SIRT7, DZIP1L, CLIC5, LAMA5, YAP1, NFYA, ABCC10, ASB16-AS1, ARL4C, SDCBP, SLC25A20, KDM4A, ZNF703, DCTN1, AC004233.1, TTC24, LINC00680, RPS6KA5, FPGT-TNNI3K,
GPR180, PPP1R9B, LINC00517, USP53, CITED2, RIMKLB, SPRY1, ENSG00000260403, AC106795.2, TP53INP1, ENSG00000235663, XRCC2, MFSD6L, PSMB7, UHRF1, FSD1L, CHPF2, INO80B-WBP1, ATP8A2, AC123768.2, ENSG00000262962, LAMC1, PLEKHB2, KIF21B, BUD31,
ARHGEF28, MAB21L3, AC137579.1, ZBTB44-DT, ATP6V1A, MRPS12, ENSG00000269859, CCDC77, CCR1, PHKB, LDAF1, NALF1, TEX2, PLXNC1, BRPF3, TRAF2, DPP10, LNCTAM34A, CSNK2B, DOCK6, ZNF865, SRFBP1, RNU2-52P, DBP, ALDH3A1,
ALG8, PSMB10, JAK1, B4GALT1, AHNAK, LOC124904963, EMID1, ACTG1P25, RNU6-1, RNU5E-4P, C5orf63, LILRB1, MAP4K2, HPSE2, AC044849.1, ETV2, CHRNA4, GINS2, OPTN, ATG2A, VPS72, PDE4DIPP6, RCC1, ENSG00000186268, LSM3,
IGSF1, RAB15, C19orf48P, MAST1, EFNA4, ARK2N, RBPJL, AC024267.6, SSX2IP, WDR24, SRSF10, AC126175.2, LHX4, SNX4, PPM1F, PDE5A, CRY1, ENSG00000234894, AC018552.3, AL049874.3, ENSG00000259316, EIF4E, ENSG00000124224, TMEM167B-DT, TRPC6,
PON1, MT-TW, KIFC2, NDUFV2-AS1, KCNQ4, AL160411.1, RRP9, FBL, PWWP2B, TRAPPC2, ANKRD53, SPC24, SLC25A26, YWHAE, LDOC1, MTARC2, SETMAR, SLC44A2, MIR3913-1, MLLT6, RANBP9, MXD4, FAXC, PRSS21, CREB1,
FAM171B, COA8, AC067817.1, SNX3, KLF15, EIF3M, TCHP, ENSG00000251396, GLRX5, RAB35-AS1, MYCNOS, PLA2G12A, MARVELD2, CSTPP1, DBF4, ZNF567, EIF3D, SEPTIN5, SCML1, LIN7C, CHCHD2P1, LINC01201, KLRC1, LMO7-AS1, DENND1B,
NEURL4, USP31, ENSG00000270433, FADS1, PTP4A2, AL732314.6, AL691403.2, RNU6-230P, ESRRB, ALS2CL, ENSG00000278880, UNC13D, FRAT1, MIR5091, AP005329.3, ZNF286B, NR2E1, SUGP2, BPI, PICART1, EMB, RECQL, KAT5, VPS16, HIPK2,
ANKRD46, STK10, MIR4713HG, TAF12, KIZ, HPD, COTL1, AP001437.1, XIRP1, OAZ2, THAP7, MUC4, ENSG00000272384, ENSG00000225914, PLEKHA5, LOC124903956, FEZ2, TET3, AC010487.3, DYNC1LI2-DT, WWTR1, UBE2Q1, GALNT7, AL662844.4, RAPGEFL1,
VSIR, ENSG00000258531, RNF215, GJA3, DYNLL2-DT, MED8, TAF1A-AS1, WNT2, SEPTIN3, SH3BP5L, ATP13A4, KDM6A, MPP1, CYLD, SNORA48, KCNH2, EPN1, ATP6AP1-DT, GRHL2-DT, VPS37A, RUNDC3B, RPN2, RTL6, ENSG00000254779, AC018653.1,
EFCAB6, PAPOLG, ACTMAP, NTN3, SF3B4, ERI1, HCAR2, ACP5, CDC25C, CDKAL1, ENSG00000268744, GALNT10, LINC02572, CYP27B1, RRP7BP, RPS20P28, ZMYM2, ZBTB42, CREBBP, TARDBP, RNY4P3, E2F5, CASS4, AC018755.1, POLR3G,
NUDT13, AC010595.1, KIF1B, MIR6090, PRDM14, PLAGL2, TP53I13, ATRN, SCCPDH, ZNF692, ADGRA2, ATP6V0E2-AS1, CDC5L, SOX11, ENSG00000253266, HEY1, PRIMA1, NCAPH2, CXXC5, PRANCR, ENSG00000251151, MRAS, ENSG00000261575, LINGO1, LSM5,
CEP20, PARP4, COX8A, MT-ND3, GABPB1, LEF1, PRAME-AS, MIR1538, SLC13A3, EVC2, ACOT11, TRAF3IP2, ENSG00000223768, MIR4677, SHKBP1, ELP4, RBPMS, ANKRD13C, RAB33B, ENSG00000259370, ENSG00000226054, ESYT1, GRM7, PAFAH1B3, NAA50P2,
NOTCH3, TIMM8B, NCOA6, KRT23, KLK8, ETV1, ESPL1, SPACA5, PAWR, C10orf67-AS1, TLCD4-RWDD3, CORO1A, RNU1-1, PIP5K1C, MS4A3, RUNX1T1, ZNF432, RPUSD4, ADAMTS7P4, LOC102724594, CPEB4, NEK4, ARID1B, AC091271.1, AC090617.3,
EPOP, DROSHA, PPP2R5E, ATP6V0A4, ENSG00000256632, LINC02404, TNFRSF14, NOVA1, EZR, HERPUD1, RBFA, FKBP1B, PHF1, TSSC2, DIAPH1-AS1, F2RL3, ENSG00000253669, AL445685.1, MIR3150BHG, CATIP-AS2, ENSG00000272894, CCHCR1, LBHD2, C12orf75, LOC124902827,
TUBB4B, CAPN5, RNU5A-1, SPATA2, RDX, PIGW, DNAJC14, ERCC6L2-AS1, RNPS1, CKMT2, ENSG00000260641, CAP1, PABIR1, PCBP1, CCNJL, MSL2, ADAMTSL4, INHBE, LTV1, PNPLA1, IFNA14, RNA5SP283, CXCL14, TP53I11, NT5DC2,
RCAN2-DT, CFAP221, STXBP5L, NUDT3, RNU5B-1, NEK7, CEP68, ST3GAL2, ENSG00000258793, RPS6, LENG8-AS1, ENSG00000272693, HPR, DNAAF5, ZNF354B, LMF1, ENSG00000247699, MEGF11, RASIP1, CXXC1, AC087239.1, MIR1470, ZNF41, B3GALT6, SLC35D4
